Gene list: somite 10
Species: Danio rerio
Database: FishEnrichr library Phenotype GeneRIF Predicted zscore
Set type: genes predicted for the term from their co-expression with genes already linked to it

Genes (101):
akap12b, apela, arf5, asb11, atp2b1a, aurka, bmp10, bmp2b, bmp7a, bms1, brd2a, ccnd1, cdc25b, cdc6, cdkn1bb, cdt1, cfdp1, chd7, cnot8, ctcf, cxcr4a, cyp26a1, ddx27, ddx39ab, desi2,
dhx16, dkc1, dtl, dvl2, ehd1b, elavl1a, esco2, etv4, eve1, ezh2, fbl, fdx1, flt1, foxi1, fzd7b, galnt3, gbx1, gdf3, gpc4, has2, hcfc1a, hdac1, heg1, her5, her7,
hes6, id1, itga5, kif5ba, kri1, leo1, mapk14a, med27, mych, nanog, ncaph, nipblb, noto, nucleolin, pnn, pnrc2, pou5f3, ppm1f, prmt6, rac1a, rbmx, ror2, ryk, sae1, sall4,
sfrp1a, slc43a1a, smarca4a, smyd5, snai1a, snu13b, snw1, sox11a, sox11b, sox3, sp1, ssrp1a, stm, tbx16, tbxta, tdgf1, tp53, trpv4, ttk, uba5, uhrf1, vgll4l, vox, vrtn, wdr43,
wnt11
